# inferior reticular formation

Organism: Danio rerio
Source: Alliance of Genome Resources curated wild-type expression
Aspect: zebrafish anatomy

Genes expressed here (10):
- adra2a (adrenoceptor alpha 2A): (Adult, immunohistochemistry) PMID:18300261
- auts2a (activator of transcription and developmental regulator AUTS2 a): (Juvenile:Days 30-44, RNA in situ) PMID:28626003
- cnga2a (cyclic nucleotide gated channel subunit alpha 2a): (Larval:Days 7-13, immunohistochemistry) PMID:19778592
- kiss1ra (KISS1 receptor a): (Adult, immunohistochemistry) PMID:31471710
- mir219.1: (Adult, RNA in situ) PMID:17711588
- mt2 (metallothionein 2): (Adult, RNA in situ) PMID:26571427
- mtbl (metallothionein-B-like): (Adult, RNA in situ) PMID:26571427
- prok2 (prokineticin 2): (Adult, RNA in situ) PMID:20102264
- sncgb (synuclein, gamma b (breast cancer-specific protein 1)): (Adult, RNA in situ) PMID:22128150
- syn2a (synapsin IIa): (Larval:Protruding-mouth, RNA in situ) PMID:25239370

Identifier: ZFA:0000523
Parent terms: is a hindbrain nucleus; part of medial column
